methylglyoxal reductase (NADPH) activity
Saccharomyces cerevisiae S288C, Gene Ontology annotations

Catalysis of the reaction: lactaldehyde + NADP+ = methylglyoxal + NADPH + H+.

Identifier: GO:0043892
Synonyms: lactaldehyde dehydrogenase (NADP+); methylglyoxal reductase (NADPH-dependent) activity
Parent terms: is a oxidoreductase activity, acting on the CH-OH group of donors, NAD or NADP as acceptor
Aspect: molecular function
Evidence codes: EXP inferred from experiment; IDA direct assay; IEA electronic annotation

Genes annotated directly (1):
- GRE2 (methylglyoxal reductase (NADPH-dependent) GRE2): enables, IDA PMID:12722185; EXP PMID:16999827; EXP PMID:3896793; IEA
